Organism: Homo sapiens
Source: Enrichr library DSigDB
Set type: genes related to a drug: targets, kinase assay hits, perturbation signatures and literature links
Resource: http://tanlab.ucdenver.edu/DSigDB/DSigDBv1.0/

Genes (12):
MMP13, TDP1, MMP2, MMP21, NR3C1, MMP1, AR, MMP8, MMP9, MMP3, MMP14, MMP12

Gene list: Ilomastat TTD 00008545
